Organism: Gallus gallus
Source: Gene Ontology annotations
Aspect: cellular component
Evidence codes: IBA biological aspect of ancestor; IEA electronic annotation

Genes annotated directly (1):
- A0A8V0YX67: is active in, IBA | located in, IEA

Genes annotated directly: located in, IEA (5):
- DFNB59 (deafness, autosomal recessive 59)
- MYO7A (myosin VIIA)
- PTPRQ (protein tyrosine phosphatase, receptor type Q)
- RDX (radixin)
- TRIOBP (TRIO and F-actin binding protein)

GO term: stereocilium base
The tapered base of the stereocilium adjacent to where it joins the hair cell body. This region contains a rootlet comprised of bundled actin filaments which spans the joint and stabilizes the stereocilium.
Identifier: GO:0120044
Synonyms: stereocilium taper
Parent terms: is a cellular anatomical structure; part of stereocilium
